Phenotype: decreased histone H2A phosphorylation during cellular response to ionizing radiation
Species: Schizosaccharomyces pombe
Database: PomBase single-locus phenotype annotations
Description: A cellular process phenotype observed in the vegetative growth phase of the life cycle in which histone H2A phosphorylation occurs to a lower extent than normal during a cellular response to ionizing radiation. All histone H2A phosphorylation may be affected, or phosphorylation of specific sites on histone H2A may be decreased.
Identifier: FYPO:0004867
Synonyms: decreased histone H2A phosphorylation during cellular response to ionizing radiation during vegetative growth; reduced histone H2A phosphorylation during cellular response to ionizing radiation
Parent terms: is a decreased histone H2A phosphorylation during vegetative growth

Genes whose perturbation gives this phenotype (4):
- rad3 (ATR checkpoint kinase Rad3): rad3delta (deletion, Western blot assay) PMID:29851556; rad3delta (deletion, Western blot assay) PMID:26368543
- nbs1 (Mre11 complex BRCT domain subunit Nbs1): nbs1-c60-delta (partial_amino_acid_deletion, Not assayed or wild type, Western blot assay) PMID:29851556
- rad50 (DNA repair protein Rad50): rad50delta (deletion, Western blot assay) PMID:30104346
- tel1 (ATM checkpoint kinase): tel1delta (deletion, Western blot assay) PMID:29851556; tel1delta (deletion, microscopy) PMID:15226425
